positive regulation of B cell chemotaxis
Macaca mulatta, Gene Ontology annotations

Any process that activates or increases the frequency, rate or extent of B cell chemotaxis.

Identifier: GO:2000538
Parent terms: is a positive regulation of lymphocyte chemotaxis; is a regulation of B cell chemotaxis
Regulates: positively regulates B cell chemotaxis
Aspect: biological process
Evidence codes: IEA electronic annotation

Genes annotated directly (1):
- PTK2B (protein tyrosine kinase 2 beta): involved in, IEA
